# allantoin catabolic process

Organism: Escherichia coli K-12
Source: Gene Ontology annotations
Aspect: biological process
Evidence codes: IBA biological aspect of ancestor; IDA direct assay; IEA electronic annotation

The chemical reactions and pathways resulting in the breakdown of allantoin, (2,5-dioxo-4-imidazolidinyl)urea.

Genes annotated directly (8):
- allA (ureidoglycolate lyase): involved in, IEA
- allB (allantoinase): involved in, IEA
- allC (allantoate amidohydrolase): involved in, IEA; IBA
- allD (ureidoglycolate dehydrogenase): involved in, IEA
- AllF: involved in, IDA PMID:38888336; IEA
- AllG: involved in, IDA PMID:38888336; IEA
- AllH: involved in, IDA PMID:38888336; IEA
- AllK: involved in, IDA PMID:36384810; IBA; IEA

Identifier: GO:0000256
Synonyms: allantoin assimilation; allantoin breakdown; allantoin catabolism; allantoin degradation
Parent terms: is a allantoin metabolic process; is a catabolic process
